Organism: Homo sapiens
Source: ChEA3 tissue library, fibroblast
Content: genes co-expressed with the factor in samples of this tissue

Co-expressed genes (300):
MTCL2, KIAA1549L, SIPA1L3, MICAL2, SLC7A1, ANKRD52, MSN, TEAD1, ZMIZ1, NAV1, MAP4, SRCAP, TATDN2, GSK3B, IQGAP1, PATL1, MYOF, BCL9L, XYLT1, DNMBP, ETS1, KIRREL1, ELF4, TRAM2, MYADM,
PAK2, SEC16A, POLR2A, SERTAD2, SKI, PACS1, ARCN1, TNS1, GNB1, PXN, MEF2D, WASF2, DOCK10, MARCHF4, NAV2, RAB11FIP5, RIPOR1, PPFIBP1, RASA3, KMT2D, AC008522.1, TGOLN2, MAPKAPK2, MYO9B, TRIO,
FRMD6, ATP2A2, NOTCH2, PPP1R18, WNK1, SEC24D, ATP2B4, ABHD2, EXT1, SLC16A2, ARHGDIA, ZFP91, TRRAP, PTPN21, DLGAP4, TMEM131, NPLOC4, SAMD4B, PPARD, MET, NIN, ACTN4, GALNT10, ARHGAP35, TRAF3,
SYNJ2, SZRD1, FAM120A, GNA12, RPTOR, MPRIP, EGFR, LASP1, PICALM, SEMA7A, TLN1, SIPA1L1, POM121C, ITPRIP, HNRNPUL2, SMG7, BPNT2, NCOR2, UBE2Z, NUP214, SSTR1, YAP1, GREM1, ARHGAP21, GIT2,
TMEM214, UBP1, SLC9A1, SMTN, MED13L, ACTR2, CSPG4, TFDP1, ATN1, ZHX3, BACE1, SLC38A12, PRKACA, KLF13, PALM2AKAP2, PIEZO1, TGFB1, ATF7, MGRN1, BMPR2, MYO10, PEA15, XPO6, AKT3, SH3BP5L,
CDC42BPB, RGMB, POM121, PPP3R1, HNRNPUL1, ARHGAP23, PRKCA, CMIP, FMNL3, MKI67, CNTROB, FURIN, MAP4K4, MTPN, UBE3C, CHAMP1, NFAT5, LRRC59, ZDHHC5, TAB2, CRIM1, E2F7, SMAD7, KCNMA1, OXSR1,
WNT5B, FAM168B, SRPRA, MYBL1, ELK3, MYH9, DIAPH1, SACK1G, RAVER1, FLNC, TANC2, WDR1, KIFC3, GNAI2, OXTR, AFF4, TPM4, SLAIN2, GPR107, MMP14, FAM167A, ARHGEF1, PEAK1, MARVELD1, RUNX1,
ZZEF1, CHST3, GBF1, CREBBP, MICALL1, ASXL2, WDR26, CEP170, CANT1, PTPN14, WIPF1, TRAPPC10, ERC1, RGP1, TIMP2, PPTC7, FMN2, KATNAL1, USP36, SMURF1, SETD7, AMOTL1, BCL2L2, TRIP12, HNRNPUL2-BSCL2,
CTNND1, ATP10A, LAMC1, FOXJ2, ANO6, NIBAN2, KIF13A, ATXN2L, AIDA, SRRM2, SUPT6H, GNA11, TBX3, NFIC, SCARF2, EPG5, NCOA6, FUS, PRRC2B, CEP170B, PURB, RACGAP1, MBNL1, LARP1, TENT4A,
FCHSD2, CAVIN1, CCND1, CEMIP2, COL7A1, FN1, ERF, SERPINE1, PRRX1, MED15, PPP6R1, PTPN12, FBRS, SYDE1, AFAP1, CDK12, NRP1, SUN2, SEC14L1, RAI1, MAP7D1, SEC61A1, PAFAH1B1, HP1BP3, DLST,
PRPF8, TMEM127, ANTXR2, BRPF3, VEGFC, SLC41A1, SRF, DNM2, CIC, OCRL, SPEN, WIZ, MAML2, PCNX3, ZNF592, SF1, HIVEP2, ITGA3, ITGA5, CKAP4, DVL3, LOXL2, NDST1, EIF4G1, CTDNEP1,
BGN, RASA1, ABL2, CERK, CRTC2, GAS2L1, CCN1, CLMP, CCNK, YKT6, KLF16, DENND5A, CORO1C, MED1, COL6A3, SH2B3, PRRC2A, TPM1, NR2C2, APCDD1L, PLEC, ENTPD7, LIMK1, MYOCD, STK39

Transcription factor: CREB3L2 (cAMP responsive element binding protein 3 like 2)
